primary ovarian insufficiency 15
Homo sapiens, Rat Genome Database disease ontology annotations

A primary ovarian insufficiency that is characterized by onset of oligomenorrhea in the third decade of life, with small ovaries, reduced number of follicles, and elevated gonadotropic hormones and that has material basis in homozygous mutation in the FANCM gene on chromosome 14q21.

Identifier: DOID:0080872
Synonyms: POF15; premature ovarian failure 15
Parent terms: is a autosomal recessive disease; is a primary ovarian insufficiency
Evidence codes: IAGP association of genotype and phenotype

Genes annotated directly (1):
- FANCM (FA complementation group M): IAGP from ClinVar; IAGP from OMIM; IAGP from ClinVar PMID:17289582; 7 more
